Organism: Homo sapiens
Source: Harmonizome dataset NURSA Protein Complexes
Set type: protein complex
Association: protein-protein complex associations by identification of protein in complex recovered using IP-MS
Measurement: protein complex by immuno-precipitation followed by mass spectrometry

Genes (214):
ACTB, ACTC1, ACTL6A, AFG2A, ALDH18A1, ALYREF, ANXA2, BAG6, C1orf185, C4B, CCDC6, CDC42BPA, CDC42BPB, CDC5L, CKAP5, CLTC, CLTCL1, CNOT1, COLGALT1, CPSF6, CSTA, DARS1, DDB1, DDX17, DDX21,
DDX3Y, DDX5, DDX50, DDX52, DEK, DHX9, DIDO1, DKC1, DMBT1, DOCK9, EBNA1BP2, EEF1D, EEF1G, EIF2AK4, EIF4A2, EIF4G2, ELOB, ELOC, EPRS1, EXOSC10, EXOSC7, EXOSC9, FLG, FLNA, GAR1,
GATAD2A, GATAD2B, GET4, GLTP, GRIPAP1, GTF2I, GTF3C1, GTF3C3, GTF3C4, H1-1, H1-10, H1-3, H2AC8, H2BC10, HCFC1, HDAC1, HNRNPA1, HNRNPA2B1, HNRNPH2, HNRNPM, HNRNPR, HNRNPU, HNRNPUL1, HP1BP3, HSP90AA1,
HSP90AB1, HSP90B1, HSPA1B, HSPA1L, HSPA5, HSPA6, HSPA8, HSPA9, HSPB1, IARS1, ICE1, IRF2BP2, KARS1, KATNA1, KIF23, KIF2C, KPNB1, LARS1, LMNA, LRRC10, LYZ, MAGED2, MATR3, MDC1, MKI67,
MTREX, MYG1, NAT16, NCOR1, NHP2, NOLC1, NONO, NPM1, NUCLEOLIN, NUMA1, OCRL, OTOF, P4HA1, PARP1, PBRM1, PCBP1, PCBP2, PHF8, PITHD1, PLOD3, POLR1A, POLR1G, PPIB, PRDX4, PRKCSH,
PRKDC, PRPF4, PTBP1, PUF60, QARS, RAB1B, RAB33B, RAD50, RARS1, RAVER1, RBBP4, RBM15, RBM39, RFC2, RFC5, RIF1, RPL10, RPL10A, RPL11, RPL21, RPL22, RPL23A, RPL27, RPL27A, RPL3,
RPL35, RPL4, RPL5, RPL6, RPL7, RPL7A, RPL8, RPLP0, RPLP1, RPLP2, RPS19, RPS2, RPS27A, RPS3, RPS6, RPS8, RRP1, RUVBL1, RUVBL2, S100A7, S100A7A, S100A8, S100A9, SF3A1, SF3B1,
SF3B2, SFPQ, SLTM, SMARCC2, SNRNP200, SNRPB2, SPTAN1, SPTBN1, SRP14, SUB1, SYNCRIP, TARBP1, TARDBP, TBL3, TCOF1, TLE3, TOP1, TOP2A, TOP2B, TPR, TRIM21, TRIM28, TUBA1B, TUBA3E, TUBB,
TUBB4B, U2AF1, U2AF2, UBL4A, UBR5, UBTF, VIM, WDR47, WDR5, XRCC6, ZBTB2, ZBTB22, ZNF638, ZNF639

Set: SC-67022 (SPDEF)
